Compound: PD242987
Species: Homo sapiens
Database: Probes & Drugs

Targets (4):
- ADRA2A (adrenoceptor alpha 2A): biochemical pActivity 4.77
- ADRA2B (adrenoceptor alpha 2B): biochemical pActivity 4.77
- ADRA2C (adrenoceptor alpha 2C): biochemical pActivity 4.77
- PNMT (phenylethanolamine N-methyltransferase): biochemical pActivity 4.82
